Disease: neuronal ceroid lipofuscinosis 1
Species: Xenopus tropicalis
Database: Alliance of Genome Resources disease annotations
Description: A neuronal ceroid lipofuscinosis that is characterized by variable age of onset of symptoms (progressive dementia, seizures, and progressive visual failure) and lipopigment pattern of granular osmiophilic deposits, and has material basis in homozygous or compound heterozygous mutation in the PPT1 gene on chromosome 1p34.
Identifier: DOID:0110721
Synonyms: CLN1; INCL; infantile neuronal ceroid lipofuscinosis (INCL); neuronal ceroid lipofuscinosis 1, infantile; neuronal ceroid lipofuscinosis 1, variable age of onset; neuronal ceroid lipofuscinosis, infantile
Parent terms: is a autosomal recessive disease; is a neuronal ceroid lipofuscinosis
Evidence codes: IEA electronic annotation

Associated genes (2):
- cln3 (ceroid-lipofuscinosis, neuronal 3): implicated via orthology, IEA based on Cln3 (Dme)
- ppt1 (palmitoyl-protein thioesterase 1): implicated via orthology, IEA based on PPT1 (Hsa), Ppt1 (Dme), Ppt1 (Mmu)
